# bacterial-type flagellum basal body, distal rod, L ring

Organism: Escherichia coli K-12
Source: Gene Ontology annotations
Aspect: cellular component
Evidence codes: IEA electronic annotation

One of the rings of the bacterial-type flagellar basal body; anchors the basal body to the outer membrane.

Genes annotated directly (1):
- flgH (flagellar L-ring protein): located in, IEA

Identifier: GO:0009427
Synonyms: flagellar basal body, distal rod, L ring; flagellin-based flagellum basal body, distal rod, L ring
Parent terms: is a cellular anatomical structure; part of bacterial-type flagellum basal body, distal rod
